Relations of Homo sapiens PGR in MSigDB transcription factor motif sets, through Pathway Commons

PGR controls expression of ACBD3; ADAMTSL1; ADCY6; ADGRB3; ADNP; AGAP2; AKAP3; AMOT; AMY2A; ARHGAP32; ARHGAP6; ARMH4; ARSG; ATF7IP; BCL6; BDNF; BHLHE40; BRINP3; C2CD2L; CA5B; CALCRL; CASZ1; CD101; CD109; CD36.
PGR controls expression of CD52; CDKN1A [PMID 22266097]; CEP57; CHCHD7; CNGB3; CPB1; CPEB4; CXCL14; CYLD; DLG3; DLX2; DNAJA2; DOCK4; DOLPP1; DST; DSTN; DUSP10; EEF1B2; EIF4ENIF1; ELAVL4; ELF5; ELMO1; EMILIN1; ENTREP1; EPG5.
PGR controls expression of EPHA7; ETS1; FAM76B; FBXO9; FES; FGF17; FIGN; FRA10AC1; FSTL5; GABRA6; GDNF; GIPC2; GRB2; GREB1; GSDMA; HAUS4; HIVEP1; HOXA2; HOXA5; HOXC4; HOXC5; HOXC6; ID3; IER3; IKZF2.
PGR controls expression of IL27; IP6K2; JMJD1C; JPH1; KCNH5; KCNJ1; KCNK10; KCTD4; KCTD6; KHDRBS1; KLHL5; KRT20; KTN1; LAMA4; LARP1B; LGI1; LOX; LRRTM3; LUC7L3; MAP1B; MBP; MIA; MIR7-3HG; MPRIP; MPZ.
PGR controls expression of MSTN; MTMR10; MYH4; NCDN; NCOA3; NDST2; NDUFS1; NEDD4; NHLH1; NIPBL; NLK; NSD1; OPN3; OTP; OTX1; OTX2; PABPC5; PACS1; PCDH8; PCDH9; PDGFB; PDZD9; PHC2; PIEZO2; PIGV.
PGR controls expression of PLAG1; PMCHL1; PMCHL2; PPP1CC; PROX1; PRRX1; PXN; PYGM; RAB1B; RAB30; RAB37; RANBP9; RBM24; RBM3; RCN1; RELCH; RERE; RGS3; RNF38; RTKN; RTL3; RWDD1; SDC1; SEMA3A; SEMA4C.
PGR controls expression of SENP3; SH2D1A; SKIL; SLC12A8; SLC17A2; SLC26A7; SLC7A8; SMOX; SMPX; SOX5; SPATA31G1; SPTBN1; SREK1; SRGN; ST13; STK35; SYNCRIP; TBL1XR1; TECTA; TIE1; TIMM8A; TMEM86A; TNIP3; TNS2; TRIB2.
PGR controls expression of TRIM63; TSC22D3; TSPAN33; TUBB4A; TYRO3; UBE2B; USP54; UVRAG; VAMP2; VCPKMT; WFIKKN2; WNT4; WNT8B; WT1-AS; ZFHX4; ZMYND8; ZNF277; ZNF395; ZNF654; ZNF775; ZP3.
PGR has its expression controlled by ATP12A; MAZ; SP1; SPZ1; VSX1.